Organism: Homo sapiens
Source: Enrichr library Rummagene kinases
Set type: gene sets mined from supplementary tables of open-access papers
Resource: https://rummagene.com/

Genes (12):
- BRAF (B-Raf proto-oncogene, serine/threonine kinase)
- CTNNB1 (catenin beta 1)
- EZH2 (enhancer of zeste 2 polycomb repressive complex 2 subunit)
- FGFR3 (fibroblast growth factor receptor 3)
- GNAQ (G protein subunit alpha q)
- IDH2 (isocitrate dehydrogenase (NADP(+)) 2)
- KIT (KIT proto-oncogene, receptor tyrosine kinase)
- MPL (MPL proto-oncogene, thrombopoietin receptor)
- PDGFRA (platelet derived growth factor receptor alpha)
- RB1 (RB transcriptional corepressor 1)
- SMO (smoothened, frizzled class receptor)
- VHL (von Hippel-Lindau tumor suppressor)

Gene list: PMC5078968-13073 2016 364 MOESM1 ESM.docx-2-AKT1 AKT1
Study: PMC5078968
